roxarsone
Homo sapiens, DSigDB

Evidence: PubChem bioassay activity

Targets (3):
- APOBEC3A (apolipoprotein B mRNA editing enzyme catalytic subunit 3A)
- CHRM1 (cholinergic receptor muscarinic 1)
- CHRM5 (cholinergic receptor muscarinic 5)
